Organism: Homo sapiens
Source: miEAA, GO Annotations indirect mature

microRNAs (462):
hsa-let-7c-3p, hsa-miR-1-3p, hsa-miR-106a-5p, hsa-miR-106b-5p, hsa-miR-10a-5p, hsa-miR-122-5p, hsa-miR-1224-3p, hsa-miR-1226-5p, hsa-miR-1227-5p, hsa-miR-1237-5p, hsa-miR-1247-3p, hsa-miR-1249-5p, hsa-miR-1250-3p, hsa-miR-1255a, hsa-miR-1255b-5p, hsa-miR-125a-3p, hsa-miR-126-3p, hsa-miR-1260a, hsa-miR-1260b, hsa-miR-1264, hsa-miR-1266-3p, hsa-miR-1273h-5p, hsa-miR-1277-5p, hsa-miR-1285-3p, hsa-miR-1289,
hsa-miR-129-5p, hsa-miR-1292-5p, hsa-miR-1295a, hsa-miR-1304-3p, hsa-miR-130a-3p, hsa-miR-130b-3p, hsa-miR-132-5p, hsa-miR-140-3p, hsa-miR-149-3p, hsa-miR-149-5p, hsa-miR-150-5p, hsa-miR-1539, hsa-miR-154-3p, hsa-miR-154-5p, hsa-miR-155-5p, hsa-miR-15a-5p, hsa-miR-15b-5p, hsa-miR-16-5p, hsa-miR-17-5p, hsa-miR-181a-2-3p, hsa-miR-1827, hsa-miR-183-3p, hsa-miR-184, hsa-miR-185-3p, hsa-miR-186-3p,
hsa-miR-186-5p, hsa-miR-1908-5p, hsa-miR-190a-3p, hsa-miR-1910-3p, hsa-miR-192-5p, hsa-miR-193a-3p, hsa-miR-193b-3p, hsa-miR-194-3p, hsa-miR-195-5p, hsa-miR-205-3p, hsa-miR-20a-5p, hsa-miR-20b-5p, hsa-miR-21-5p, hsa-miR-212-5p, hsa-miR-214-3p, hsa-miR-214-5p, hsa-miR-215-5p, hsa-miR-218-5p, hsa-miR-219b-5p, hsa-miR-22-3p, hsa-miR-223-3p, hsa-miR-223-5p, hsa-miR-224-3p, hsa-miR-24-1-5p, hsa-miR-24-2-5p,
hsa-miR-24-3p, hsa-miR-2467-3p, hsa-miR-26a-5p, hsa-miR-26b-5p, hsa-miR-28-5p, hsa-miR-296-3p, hsa-miR-296-5p, hsa-miR-29b-2-5p, hsa-miR-301a-3p, hsa-miR-301b-3p, hsa-miR-302a-3p, hsa-miR-302b-3p, hsa-miR-302c-3p, hsa-miR-302d-3p, hsa-miR-302e, hsa-miR-3065-3p, hsa-miR-30a-5p, hsa-miR-30b-3p, hsa-miR-30b-5p, hsa-miR-30c-5p, hsa-miR-30d-5p, hsa-miR-30e-5p, hsa-miR-3126-5p, hsa-miR-3127-5p, hsa-miR-3133,
hsa-miR-3135a, hsa-miR-3135b, hsa-miR-3136-3p, hsa-miR-3139, hsa-miR-3148, hsa-miR-3153, hsa-miR-3154, hsa-miR-3155a, hsa-miR-3155b, hsa-miR-3173-3p, hsa-miR-3179, hsa-miR-3180, hsa-miR-3180-3p, hsa-miR-3187-3p, hsa-miR-3187-5p, hsa-miR-3189-3p, hsa-miR-3190-5p, hsa-miR-3192-5p, hsa-miR-3194-3p, hsa-miR-3196, hsa-miR-3198, hsa-miR-3199, hsa-miR-3202, hsa-miR-320a-3p, hsa-miR-320b,
hsa-miR-320c, hsa-miR-324-5p, hsa-miR-329-3p, hsa-miR-335-5p, hsa-miR-338-3p, hsa-miR-33a-3p, hsa-miR-33a-5p, hsa-miR-33b-5p, hsa-miR-340-3p, hsa-miR-3611, hsa-miR-3612, hsa-miR-3619-5p, hsa-miR-362-3p, hsa-miR-3652, hsa-miR-3661, hsa-miR-3663-5p, hsa-miR-3664-3p, hsa-miR-3666, hsa-miR-367-5p, hsa-miR-3689a-3p, hsa-miR-3689b-3p, hsa-miR-3689c, hsa-miR-3689d, hsa-miR-372-3p, hsa-miR-373-3p,
hsa-miR-374a-5p, hsa-miR-377-5p, hsa-miR-383-3p, hsa-miR-3911, hsa-miR-3918, hsa-miR-3924, hsa-miR-3929, hsa-miR-3934-3p, hsa-miR-3934-5p, hsa-miR-3937, hsa-miR-3941, hsa-miR-410-3p, hsa-miR-4257, hsa-miR-4260, hsa-miR-4264, hsa-miR-4267, hsa-miR-4270, hsa-miR-4271, hsa-miR-4284, hsa-miR-4285, hsa-miR-4294, hsa-miR-4295, hsa-miR-4297, hsa-miR-4302, hsa-miR-4307,
hsa-miR-4309, hsa-miR-431-5p, hsa-miR-4423-5p, hsa-miR-4427, hsa-miR-4430, hsa-miR-4434, hsa-miR-4435, hsa-miR-4436a, hsa-miR-4441, hsa-miR-4443, hsa-miR-4446-3p, hsa-miR-4446-5p, hsa-miR-4452, hsa-miR-4454, hsa-miR-4466, hsa-miR-4471, hsa-miR-4475, hsa-miR-4476, hsa-miR-4478, hsa-miR-4481, hsa-miR-4488, hsa-miR-4495, hsa-miR-449b-3p, hsa-miR-4510, hsa-miR-4515,
hsa-miR-4516, hsa-miR-4530, hsa-miR-4531, hsa-miR-4537, hsa-miR-454-3p, hsa-miR-455-3p, hsa-miR-4635, hsa-miR-4650-5p, hsa-miR-4656, hsa-miR-466, hsa-miR-4663, hsa-miR-4668-5p, hsa-miR-4672, hsa-miR-4680-3p, hsa-miR-4684-5p, hsa-miR-4690-5p, hsa-miR-4691-3p, hsa-miR-4694-3p, hsa-miR-4695-3p, hsa-miR-4695-5p, hsa-miR-4697-3p, hsa-miR-4697-5p, hsa-miR-4700-3p, hsa-miR-4701-5p, hsa-miR-4704-3p,
hsa-miR-4706, hsa-miR-4711-5p, hsa-miR-4716-3p, hsa-miR-4722-5p, hsa-miR-4723-5p, hsa-miR-4725-3p, hsa-miR-4728-5p, hsa-miR-4731-5p, hsa-miR-4734, hsa-miR-4745-5p, hsa-miR-4746-3p, hsa-miR-4747-5p, hsa-miR-4749-5p, hsa-miR-4753-5p, hsa-miR-4755-3p, hsa-miR-4757-5p, hsa-miR-4762-3p, hsa-miR-4763-5p, hsa-miR-4768-5p, hsa-miR-4772-3p, hsa-miR-4779, hsa-miR-4781-5p, hsa-miR-4790-5p, hsa-miR-4796-3p, hsa-miR-4797-5p,
hsa-miR-483-3p, hsa-miR-484, hsa-miR-485-5p, hsa-miR-487b-3p, hsa-miR-488-3p, hsa-miR-493-3p, hsa-miR-495-3p, hsa-miR-5000-3p, hsa-miR-5003-3p, hsa-miR-5008-5p, hsa-miR-5011-5p, hsa-miR-504-3p, hsa-miR-5089-5p, hsa-miR-510-3p, hsa-miR-511-3p, hsa-miR-512-3p, hsa-miR-513b-3p, hsa-miR-516a-3p, hsa-miR-5186, hsa-miR-5187-3p, hsa-miR-5187-5p, hsa-miR-5189-5p, hsa-miR-5195-5p, hsa-miR-5196-5p, hsa-miR-5197-3p,
hsa-miR-519d-3p, hsa-miR-520a-3p, hsa-miR-520b-3p, hsa-miR-520c-3p, hsa-miR-520d-3p, hsa-miR-520e-3p, hsa-miR-520g-3p, hsa-miR-520h, hsa-miR-522-3p, hsa-miR-526b-3p, hsa-miR-526b-5p, hsa-miR-532-3p, hsa-miR-542-3p, hsa-miR-548ac, hsa-miR-548ae-3p, hsa-miR-548ag, hsa-miR-548ah-3p, hsa-miR-548ai, hsa-miR-548aj-3p, hsa-miR-548am-3p, hsa-miR-548aq-3p, hsa-miR-548ba, hsa-miR-548bb-3p, hsa-miR-548c-3p, hsa-miR-548d-3p,
hsa-miR-548h-3p, hsa-miR-548j-3p, hsa-miR-548s, hsa-miR-548x-3p, hsa-miR-548z, hsa-miR-551b-5p, hsa-miR-5581-5p, hsa-miR-5584-5p, hsa-miR-5587-5p, hsa-miR-5589-5p, hsa-miR-5681a, hsa-miR-5688, hsa-miR-5691, hsa-miR-5693, hsa-miR-5698, hsa-miR-570-5p, hsa-miR-5700, hsa-miR-5703, hsa-miR-574-5p, hsa-miR-578, hsa-miR-586, hsa-miR-588, hsa-miR-598-3p, hsa-miR-603, hsa-miR-604,
hsa-miR-6083, hsa-miR-6085, hsa-miR-6086, hsa-miR-612, hsa-miR-6127, hsa-miR-6129, hsa-miR-6130, hsa-miR-6131, hsa-miR-6133, hsa-miR-6165, hsa-miR-619-5p, hsa-miR-624-3p, hsa-miR-625-5p, hsa-miR-626, hsa-miR-631, hsa-miR-640, hsa-miR-647, hsa-miR-6499-3p, hsa-miR-650, hsa-miR-6501-5p, hsa-miR-6506-5p, hsa-miR-6509-3p, hsa-miR-6511a-5p, hsa-miR-6512-3p, hsa-miR-6514-3p,
hsa-miR-6514-5p, hsa-miR-6515-5p, hsa-miR-6516-5p, hsa-miR-658, hsa-miR-663a, hsa-miR-665, hsa-miR-671-5p, hsa-miR-6720-5p, hsa-miR-6721-5p, hsa-miR-6724-5p, hsa-miR-6728-5p, hsa-miR-6730-5p, hsa-miR-6731-5p, hsa-miR-6733-5p, hsa-miR-6734-5p, hsa-miR-6736-3p, hsa-miR-6739-5p, hsa-miR-6744-3p, hsa-miR-6747-3p, hsa-miR-675-5p, hsa-miR-6754-5p, hsa-miR-6755-5p, hsa-miR-6757-5p, hsa-miR-6760-5p, hsa-miR-6762-3p,
hsa-miR-6768-3p, hsa-miR-6771-3p, hsa-miR-6773-5p, hsa-miR-6777-5p, hsa-miR-6778-3p, hsa-miR-6779-5p, hsa-miR-6780a-5p, hsa-miR-6780b-5p, hsa-miR-6781-5p, hsa-miR-6785-5p, hsa-miR-6786-3p, hsa-miR-6787-3p, hsa-miR-6787-5p, hsa-miR-6790-3p, hsa-miR-6791-3p, hsa-miR-6794-5p, hsa-miR-6797-5p, hsa-miR-6799-5p, hsa-miR-6801-5p, hsa-miR-6805-3p, hsa-miR-6811-3p, hsa-miR-6813-3p, hsa-miR-6813-5p, hsa-miR-6816-5p, hsa-miR-6820-5p,
hsa-miR-6821-3p, hsa-miR-6821-5p, hsa-miR-6823-5p, hsa-miR-6825-5p, hsa-miR-6827-3p, hsa-miR-6828-5p, hsa-miR-6829-3p, hsa-miR-6829-5p, hsa-miR-6833-3p, hsa-miR-6834-5p, hsa-miR-6836-3p, hsa-miR-6840-3p, hsa-miR-6843-3p, hsa-miR-6846-3p, hsa-miR-6847-3p, hsa-miR-6848-3p, hsa-miR-6849-3p, hsa-miR-6851-5p, hsa-miR-6853-5p, hsa-miR-6854-5p, hsa-miR-6860, hsa-miR-6870-5p, hsa-miR-6873-3p, hsa-miR-6875-5p, hsa-miR-6876-5p,
hsa-miR-6877-5p, hsa-miR-6878-3p, hsa-miR-6882-3p, hsa-miR-6883-5p, hsa-miR-6884-5p, hsa-miR-6885-3p, hsa-miR-6889-5p, hsa-miR-6890-3p, hsa-miR-6891-5p, hsa-miR-6894-3p, hsa-miR-7-5p, hsa-miR-708-5p, hsa-miR-7106-5p, hsa-miR-7111-5p, hsa-miR-7155-3p, hsa-miR-7160-3p, hsa-miR-7160-5p, hsa-miR-744-3p, hsa-miR-7515, hsa-miR-761, hsa-miR-764, hsa-miR-765, hsa-miR-769-5p, hsa-miR-7847-3p, hsa-miR-7851-3p,
hsa-miR-7977, hsa-miR-8052, hsa-miR-8059, hsa-miR-8085, hsa-miR-8485, hsa-miR-873-5p, hsa-miR-924, hsa-miR-92a-3p, hsa-miR-92b-5p, hsa-miR-93-5p, hsa-miR-942-5p, hsa-miR-9500

microRNA set: positive regulation of cytokine production involved in immune response (GO:0002720)
